siRNA transcription (GO:0140745)
Homo sapiens, miEAA, GO Annotations indirect mature

microRNAs (33):
- hsa-miR-1182
- hsa-miR-512-5p
- hsa-miR-6760-3p
- hsa-miR-6740-3p
- hsa-miR-193b-3p
- hsa-miR-197-3p
- hsa-miR-4758-3p
- hsa-miR-498-5p
- hsa-miR-143-3p
- hsa-miR-3682-3p
- hsa-miR-4770
- hsa-miR-532-5p
- hsa-miR-181a-5p
- hsa-miR-4712-3p
- hsa-miR-3064-5p
- hsa-miR-1255b-5p
- hsa-miR-3620-3p
- hsa-miR-1226-3p
- hsa-miR-4733-3p
- hsa-miR-6776-3p
- hsa-miR-1207-5p
- hsa-miR-422a
- hsa-miR-4323
- hsa-miR-6088
- hsa-miR-335-5p
- hsa-miR-7112-3p
- hsa-miR-206
- hsa-miR-138-5p
- hsa-miR-346
- hsa-miR-1266-5p
- hsa-miR-1255a
- hsa-miR-3161
- hsa-miR-3605-5p
